# negative regulation of formation of translation preinitiation complex

Organism: Homo sapiens
Source: Gene Ontology annotations
Aspect: biological process
Evidence codes: IDA direct assay; NAS non-traceable author statement

Any process that stops, prevents or reduces the frequency, rate or extent of formation of translation preinitiation complex.

Genes annotated directly (4):
- EPRS1 (glutamyl-prolyl-tRNA synthetase 1): involved in, NAS PMID:15479637
- GAPDH (glyceraldehyde-3-phosphate dehydrogenase): involved in, NAS PMID:15479637
- RPL13A (ribosomal protein L13a): involved in, NAS PMID:15479637; IDA PMID:17218275
- SYNCRIP (synaptotagmin binding cytoplasmic RNA interacting protein): involved in, NAS PMID:15479637

Complexes and other annotated entities (1):
- GAIT complex: involved in, NAS PMID:15479637

Identifier: GO:1901194
Synonyms: down regulation of formation of translation pre-initiation complex; down regulation of formation of translation preinitiation complex; down regulation of translation preinitiation complex assembly; down-regulation of formation of translation pre-initiation complex; down-regulation of formation of translation preinitiation complex; down-regulation of translation preinitiation complex assembly
Parent terms: is a negative regulation of protein-containing complex assembly; is a regulation of formation of translation preinitiation complex; is a negative regulation of cytoplasmic translational initiation
Regulates: negatively regulates formation of translation preinitiation complex
